Organism: Homo sapiens
Source: DGIdb

Targets (29):
- KAT2A (lysine acetyltransferase 2A): DTC
- BLM (BLM RecQ like helicase): DTC
- RXRA (retinoid X receptor alpha): DTC
- POLI (DNA polymerase iota): DTC
- KDM4A (lysine demethylase 4A): DTC
- MPHOSPH8 (M-phase phosphoprotein 8): DTC
- RAPGEF4 (Rap guanine nucleotide exchange factor 4): DTC
- RGS4 (regulator of G protein signaling 4): DTC
- PPARA (peroxisome proliferator activated receptor alpha): agonist; DTC, GuideToPharmacology
- PLK1 (polo like kinase 1): DTC
- POLK (DNA polymerase kappa): DTC
- CYP3A4 (cytochrome P450 family 3 subfamily A member 4): DTC
- USP1 (ubiquitin specific peptidase 1): DTC
- PPARG (peroxisome proliferator activated receptor gamma): DTC
- HIF1A (hypoxia inducible factor 1 subunit alpha): DTC
- EHMT2 (euchromatic histone lysine methyltransferase 2): DTC
- CBX1 (chromobox 1): DTC
- ESR1 (estrogen receptor 1): DTC
- GMNN (geminin DNA replication inhibitor): DTC
- VDR (vitamin D receptor): DTC
- NR3C1 (nuclear receptor subfamily 3 group C member 1): DTC
- BAZ2B (bromodomain adjacent to zinc finger domain 2B): DTC
- POLH (DNA polymerase eta): DTC
- DRD1 (dopamine receptor D1): DTC
- SIRT5 (sirtuin 5): DTC
- CYP2C9 (cytochrome P450 family 2 subfamily C member 9): DTC
- NFKB1 (nuclear factor kappa B subunit 1): DTC
- HSD17B10 (hydroxysteroid 17-beta dehydrogenase 10): DTC
- PPARD (peroxisome proliferator activated receptor delta): DTC

Compound: GW7647
